# Con Dm Methylation

Organism: Homo sapiens
Source: Enrichr library Enrichr Users Contributed Lists 2020
Set type: gene lists contributed by users
Resource: https://maayanlab.cloud/Enrichr

Genes (572):
RNF38, SEC14L1, BMPR2, MRAP, RNF182, PPP4R1, DSE, CRYZL1, RPRD1A, BTBD9, TNPO1, ADAMTS5, HMX2, GLB1L, NAA10, LIPG, PIK3R2, TTBK2, RPS12, SMAD7, POLN, STARD3NL, MDGA2, CNTLN, FMO5,
HSD17B1, ABLIM2, SPATA17, NFKB2, TEAD1, TLE1, CAPN6, IPMK, MPND, GZMM, CDK1, QRFP, HEATR5A, PPP2CA, GPATCH2, GLB1, NIP7, GPR137, UEVLD, SPIN1, EME2, OIP5, HIC1, MPHOSPH9, POU5F1B,
CABP7, CDKN2AIP, ZBTB46, BUB1B-PAK6, SIN3A, MUC5B, STRADA, NEU2, TMEM208, TUBGCP4, COQ9, THBS3, BAIAP3, UBOX5, E4F1, PRMT6, TIMM22, NONO, DDI1, NKX2-6, NEK2, CTSF, FABP4, GRB14, COG8,
SPRY2, ACTN4, KLF16, TFG, C1QTNF9, LAT, EYA4, OXTR, RARS2, VGLL3, ZSCAN29, SLC25A42, LRRC45, KLHL30, DMRTB1, TMEM131, MADD, TMEM150A, SLC39A7, NPRL2, MRPL1, CHRNB1, SRSF3, RBMX2, MEA1,
NANS, FBXO47, TBX21, ZGPAT, EIF4E, MAP4K2, INSC, TBX1, CENPN, PGD, CBX4, NUDT18, CHST13, CACNG2, CBFA2T3, BRPF3, PCDHGB7, LINC02210-CRHR1, DNMT3B, FOXL2, IL1B, EGR1, RASSF3, MPST, MYO5A,
P4HB, PRKCE, EVL, GLT8D1, RPL39, HSPA13, KIF2A, AGPAT5, POLR2B, LPAR1, DLG3, PTP4A3, SKOR1, SLIT2, DMRTA2, MAFA, UBE2B, APPL1, IGF1R, PRKCZ, FADD, DKK3, DOK6, GRAMD1B, SLC5A6,
MAP3K10, PKIB, CLIC4, CDK5R2, DDX17, TCEA1, EGLN3, ELF1, RARG, PLEKHH2, CMPK1, FAM76B, EIF1B, CNNM4, LRRC47, PIP4K2A, PGM5, SACK1G, NAE1, ZHX1, HELLS, GLI1, RNF207, SNX13, HTRA3,
ATRNL1, ANKMY2, GNA11, ZC3H4, ZIC2, DECR1, BCLAF1, XPR1, CAPN12, PDIK1L, ITGB1, MYO1C, FXYD7, EDC3, MYBPH, ARID3A, EFNA5, WBP4, PMAIP1, DOCK9, SERINC5, PTER, SERINC2, ABCA7, CPLX2,
LRP3, ACAP2, BBS1, LMO2, TUG1, RXRB, TECPR1, SLC35C1, ARHGAP19, NOP2, HSPH1, SCAND1, TLN1, ITIH2, ARRDC2, RBM15, ZIC3, HOXA10, ARID4B, SLC9D1, SH3GL1, SULF2, IP6K1, MRPS34, E2F6,
ASPH, MIS12, EVI5L, SOX9, UTY, DKC1, BFSP1, GBA2, NAPEPLD, DSP, GDPD5, ORC3, TRIM65, FA2H, ADD1, SH3BP1, AVPI1, CHST11, LSR, AHCY, CDON, SNAPC1, RPS3A, MSL3, CIAPIN1,
CREB3, STRN, FETUB, UBE2J1, WSB1, CALCA, MEIS3P2, MEIS3P1, RPS5, SUPT16H, RPUSD3, YARS2, RANBP2, VPS13A, PDLIM1, CDC14B, RAB43, SDAD1, TMEM43, ARHGAP42, PTF1A, LRTM1, NKIRAS2, TMEM109, RBBP4,
ODF2, SLC7A5, CDK11B, LRP2, USP9Y, RGS19, BCS1L, CNNM1, CRY1, PCCB, SLC25A17, PIK3C2G, ITGA2B, RNF44, CLDN20, LRAT, LY6H, BICD1, BPHL, GLS, CLASP1, SLC7A14, TRIM31, FSCN2, CCNO,
MEIS3, CHCHD4, PITPNM1, FSTL4, FBN1, NFE2, CTTNBP2NL, NME3, KLHDC3, TCERG1L, CDK11A, POFUT3, PSMA7, CEP57, DMXL1, NFYA, SLC24A2, ZC3H7A, TMIE, FBXL19, ALX3, SPCS1, RAC1, LRRC1, NMB,
UBQLN4, VAPA, TEAD3, NBL1, UTP3, RAVER1, GSC2, MFSD6L, MSH2, TMPO, NKTR, TFDP2, IQCC, DNAJC6, PDXP, HS3ST6, KCNMB4, TCHP, ANO10, PLEKHA3, ULBP2, ITSN2, FBXO21, CACNA1C, WDR82,
FASTKD5, RBP3, EMILIN3, PSPC1, SENP1, JPH3, SLC15A1, SLC25A31, BOLL, TSLIG1, GJA5, COBLL1, SGPP1, PUS1, WDR86, PELO, DPYSL2, CFI, SERPINI1, HAUS3, ACSL3, CHDH, PAX5, SPAST, TDRD3,
ITSN1, SLC37A2, SYCP2, TMF1, CBR3, SYTL1, MYH7, SLCO2A1, AMIGO2, PTGFR, GREM1, PDLIM2, SS18L1, SLC22A14, EZH2, YPEL5, PRDM13, MRPL12, KBTBD7, PHACTR3, PARP12, CD81, PDE4DIP, ARL16, GPATCH4,
CRKL, ATAD5, HDAC10, SLC9A8, KIF1B, PTPN7, DNAJC4, PDZRN3, KLHDC9, HGS, NUSAP1, IFRD1, ACSM3, NDUFS1, INO80B, AASDH, LIN28A, MCM5, EML5, C1QTNF9B, PWWP2B, CCNE2, POU5F1, GPR135, GJD3,
PIK3R1, CENPT, MBTD1, LCORL, USH1C, ADRB1, BCL6B, RBM38, DCUN1D2, CLN3, DDO, PCLO, LIMK1, MBNL3, TSSC4, SLC45A4, LMBR1L, ABHD5, EEF1B2, DKK2, SLC40A1, ULBP1, RGS5, SMPD1, RGL1,
CALCR, HERC6, KHSRP, TCEANC, GMPPA, LNX1, SLC15A4, KCNF1, TEKT1, CAMK2B, PAX3, NAA20, SEMA3C, ABO, PDCD10, DGKK, ACADM, KCNQ4, CYB561D2, GNG4, SKOR2, SH2B1, CALR, SMCHD1, YKT6,
DDTL, KRABD3, STK11, SATB1, PCBP1, MED23, OGFR, ALS2CL, BIK, B4GALNT4, GRM4, MAGI3, CCDC110, TAF7, NEDD4, SOX12, TLX3, DNAJC16, TAAR6, ARIH1, UBTF, CD151, CXCR3, MTX1, ZC3H3,
TMCC1, ID2, OTUD1, RNF185, CRHR1, IL17RB, MICOS10-NBL1, RTN4R, CORO2A, ESR2, TCF15, BAD, TST, SLC22A4, FAM135A, RPS6KA5, UTP18, VTA1, THRB, FOSL2, MFHAS1, PUSL1, NPTX2, LYST, HSPB6,
ABHD3, CCNF, LRRC8A, GGPS1, DDA1, CD164, CDC14C, MSL1, MAP3K3, OSM, TRIM66, PAK6, ULBP3, USP35, SIPA1L2, RSPH6A, KCNK9, RGP1, EMID1, PHYHIPL, RAD52, KLHL15, ACAP3, CCL8, ABCG1,
SMG7, TAB2, DDT, EPHX4, PLTP, PANX2, ARFRP1, ETV4, XRN2, PLEKHB1, KLHL20, RCAN1, FNDC3B, DERL2, CYP2W1, ALDH18A1, RAB34, NMI, FGF16, ESPNL, UBE2W, TAF9B
